# LOFEXIDINE

Organism: Homo sapiens
Source: Probes & Drugs

Targets (14):
- ADRA1A (adrenoceptor alpha 1A): agonist; biochemical pActivity 6.09; cellular pActivity 8.15
- ADRA1B (adrenoceptor alpha 1B): biochemical pActivity 6.18
- ADRA1D (adrenoceptor alpha 1D): biochemical pActivity 6.18
- ADRA2A (adrenoceptor alpha 2A): agonist; biochemical pActivity 8.29; drug target
- ADRA2B (adrenoceptor alpha 2B): agonist; biochemical pActivity 7.17; cellular pActivity 7.04
- ADRA2C (adrenoceptor alpha 2C): agonist; biochemical pActivity 7.16; cellular pActivity 8.01
- HTR1A (5-hydroxytryptamine receptor 1A): agonist; biochemical pActivity 6.54; cellular pActivity 6.43
- HTR1D (5-hydroxytryptamine receptor 1D): agonist
- HTR2C (5-hydroxytryptamine receptor 2C): agonist
- HTR7 (5-hydroxytryptamine receptor 7): agonist
- KCNH2 (potassium voltage-gated channel subfamily H member 2): biochemical pActivity 5.05
- NISCH (nischarin): cellular pActivity 8.25
- OPRK1 (opioid receptor kappa 1): biochemical pActivity 4.66
- SLC6A4 (solute carrier family 6 member 4): biochemical pActivity 4.96
